ileitis
Mus musculus, Rat Genome Database disease ontology annotations

An inflammatory bowel disease characterized by inflammation located in ileum, has symptom diarrhea, has symptom abdominal pain, often in the right lower quadrant, has symptom weight loss.

Identifier: DOID:0060189
Synonyms: Crohn's ileitis
Parent terms: is a Crohn's disease; is a Ileal Diseases; is a Enteritis
Evidence codes: IEP expression pattern; IMP mutant phenotype; ISO sequence orthology

Genes annotated directly (9):
- Ccr2 (C-C motif chemokine receptor 2): IMP PMID:22848538
- Ccr3 (C-C motif chemokine receptor 3): IMP PMID:21945903
- Cd80 (CD80 antigen): IEP PMID:22068168
- Il10 (interleukin 10): ISO from CTD PMID:27580383
- Il17a (interleukin 17A): ISO PMID:18536735
- Itgam (integrin alpha M): ISO from CTD PMID:10647630
- P2rx7 (purinergic receptor P2X, ligand-gated ion channel, 7): ISO from CTD PMID:36157120
- Tlr2 (toll-like receptor 2): ISO PMID:18266231
- Tlr4 (toll-like receptor 4): IMP PMID:17255219; ISO PMID:18266231
